Organism: Homo sapiens
Source: Probes & Drugs

Targets (9):
- ALDH1A1 (aldehyde dehydrogenase 1 family member A1): biochemical pActivity 4.4
- ALOX15 (arachidonate 15-lipoxygenase): biochemical pActivity 5.0
- CYP3A4 (cytochrome P450 family 3 subfamily A member 4): biochemical pActivity 5.4
- HIF1A (hypoxia inducible factor 1 subunit alpha): biochemical pActivity 4.6
- LEF: biochemical pActivity 4.8
- MAPK1 (mitogen-activated protein kinase 1): biochemical pActivity 7.2
- RORC (RAR related orphan receptor C): biochemical pActivity 4.85
- TP53 (tumor protein p53): biochemical pActivity 4.8
- TSHR (thyroid stimulating hormone receptor): biochemical pActivity 4.4

Compound: PD232363
